# CXCR chemokine receptor binding (GO:0045236)

Organism: Danio rerio
Source: FishEnrichr library GO Molecular Function 2018
Set type: genes annotated to a Gene Ontology molecular function

Genes (10):
cxcl19, cxcl20, cxcl18b, LOC567656, LOC101883994, cxcl8b, cxcl12b, cxcl8a, cxcl11.7, LOC100334604
